membrane insertase activity
Homo sapiens, Gene Ontology annotations

Binds transmembrane domain-containing proteins and mediates their integration into a membrane.

Identifier: GO:0032977
Parent terms: is a protein carrier activity
Aspect: molecular function
Evidence codes: EXP inferred from experiment; IBA biological aspect of ancestor; IDA direct assay; IEA electronic annotation; IGI genetic interaction; IMP mutant phenotype; NAS non-traceable author statement; TAS traceable author statement

Genes annotated directly (15):
- MTCH2 (mitochondrial carrier 2): enables, IDA PMID:36264797; IMP PMID:38428433
- EMC8 (ER membrane protein complex subunit 8): contributes to, IMP PMID:29809151; IMP PMID:30415835; IBA
- EMC10 (ER membrane protein complex subunit 10): contributes to, IMP PMID:29809151; IMP PMID:30415835; IBA
- EMC7 (ER membrane protein complex subunit 7): contributes to, IMP PMID:29809151; IMP PMID:30415835
- EMC6 (ER membrane protein complex subunit 6): contributes to, IMP PMID:29809151; IMP PMID:30415835; IMP PMID:34918864; IBA
- EMC2 (ER membrane protein complex subunit 2): contributes to, IMP PMID:29809151; IMP PMID:30415835; IBA
- EMC9 (ER membrane protein complex subunit 9): contributes to, IMP PMID:29809151; IMP PMID:30415835; IBA
- EMC4 (ER membrane protein complex subunit 4): contributes to, IMP PMID:29809151; IMP PMID:30415835
- COX18 (cytochrome c oxidase assembly factor COX18): enables, IGI with UniProtKB:P53239 PMID:16911509; EXP PMID:28330871; IDA PMID:28330871; IMP (has input MT-CO2) PMID:40830826; 2 more
- TIMM22 (translocase of inner mitochondrial membrane 22): enables, IMP (has input SLC25A4; has input TIMM22; has input TIMM23) PMID:27554484
- MTCH1 (mitochondrial carrier 1): enables, IDA PMID:36264797; IMP PMID:38428433
- OXA1L (OXA1L mitochondrial inner membrane insertase): enables, IDA (part of protein insertion into mitochondrial inner membrane from matrix; occurs in mitochondrial inner membrane) PMID:33602856; TAS; IEA; IBA
- EMC1 (ER membrane protein complex subunit 1): contributes to, IMP PMID:29809151; IMP PMID:30415835; IBA
- EMC3 (ER membrane protein complex subunit 3): contributes to, IMP PMID:29809151; IMP PMID:30415835; IBA
- MMGT1 (membrane magnesium transporter 1): contributes to, IMP PMID:29809151; IMP PMID:30415835; IMP PMID:34918864; IBA

Complexes and other annotated entities (3):
- Endoplasmic reticulum membrane complex, EMC8 variant: enables, IDA PMID:29242231
- Endoplasmic reticulum membrane complex, EMC9 variant: enables, IDA PMID:29242231
- GET complex: enables, NAS PMID:32910895
